# ATP-gated ion channel activity

Organism: Homo sapiens
Source: Harmonizome dataset GO Molecular Function Annotations 2023
Set type: molecular function
Association: gene-molecular function associations from curated gene annotations
Measurement: association by literature curation

Catalysis of the transmembrane transfer of an ion by a channel that opens when ATP has been bound by the channel complex or one of its constituent parts. (Gene Ontology, GO_0035381)

Genes (8):
P2RX4, P2RX3, P2RX5, P2RX6, P2RX2, CCDC51, P2RX1, P2RX7

Link: http://amigo.geneontology.org/amigo/term/GO:0035381
